Organism: Rattus norvegicus
Source: Gene Ontology annotations
Aspect: molecular function
Evidence codes: EXP inferred from experiment; IEA electronic annotation; ISO sequence orthology; ISS sequence or structural similarity

Genes annotated directly (4):
- Egln1 (egl-9 family hypoxia-inducible factor 1): enables, IEA; ISS; ISO
- Egln2 (egl-9 family hypoxia-inducible factor 2): enables, EXP PMID:15925519; IEA; ISO
- Egln3 (egl-9 family hypoxia-inducible factor 3): enables, IEA; ISS; ISO
- P4htm (prolyl 4-hydroxylase, transmembrane): enables, IEA; ISO

GO term: hypoxia-inducible factor-proline dioxygenase activity
Catalysis of the reaction: 2-oxoglutarate + L-prolyl-[hypoxia-inducible factor alpha subunit] + O2 = CO2 + succinate + trans-4-hydroxy-L-prolyl-[hypoxia-inducible factor alpha subunit].
Identifier: GO:0160082
Synonyms: HIF prolyl hydroxylase
Parent terms: is a peptidyl-proline 4-dioxygenase activity
